Organism: Danio rerio
Source: Gene Ontology annotations
Aspect: molecular function
Evidence codes: IEA electronic annotation; ISS sequence or structural similarity

Genes annotated directly (1):
- dcph1 (damage control phosphatase 1): enables, ISS; IEA

GO term: fructose-1-phosphatase activity
Catalysis of the reaction: beta-D-fructose 1-phosphate + H2O = D-fructose + phosphate.
Identifier: GO:0103026
Parent terms: is a phosphatase activity
